Organism: Mus musculus
Source: miEAA, GO Annotations indirect mature

microRNAs (3):
mmu-miR-742-3p, mmu-miR-129-5p, mmu-miR-1912-3p

microRNA set: G protein-coupled serotonin receptor signaling pathway (GO:0098664)
